Organism: Schizosaccharomyces pombe
Source: PomBase single-locus phenotype annotations

Genes whose perturbation gives this phenotype (1):
- bub1 (protein kinase Bub1): bub1-deltaN (partial_amino_acid_deletion, Not assayed or wild type, Chromatin immunoprecipitation experiment) PMID:19965387

Phenotype: increased histone H2A phosphorylation at protein coding gene during meiosis I
A cellular process phenotype in which histone H2A phosphorylation occurs to a greater extent than normal in regions containing protein-coding genes during the first meiotic nuclear division. All histone H2A phosphorylation may be affected, or phosphorylation of specific sites on histone H2A may be increased.
Identifier: FYPO:0006460
Synonyms: increased histone H2A phosphorylation at protein coding gene during first meiotic nuclear division; increased histone H2A phosphorylation at protein-coding gene during meiosis I
Parent terms: is a increased protein phosphorylation during meiosis I; is a abnormal protein modification during meiotic cell cycle
